# E2A (part 2 of 2)

Organism: Homo sapiens
Source: Harmonizome dataset MotifMap Predicted Transcription Factor Targets
Set type: transcription factor
Association: target gene-transcription factor associations predicted using known transcription factor binding site motifs
Measurement: association by computational motif search

transcription factor 3. This gene encodes a member of the E protein (class I) family of helix-loop-helix transcription factors. E proteins activate transcription by binding to regulatory E-box sequences on target genes as heterodimers or homodimers, and are inhibited by heterodimerization with inhibitor of DNA-binding (class IV) helix-loop-helix proteins. E proteins play a critical role in lymphopoiesis, and the encoded protein is required for B and T lymphocyte development. Deletion of this gene or diminished activity of the encoded protein may play a role in lymphoid malignancies. This gene is also involved in several chromosomal translocations that are associated with lymphoid malignancies including pre-B-cell acute lymphoblastic leukemia (t(1;19), with PBX1), childhood leukemia (t(19;19), with TFPT) and acute leukemia (t(12;19), with ZNF384). Alternatively spliced transcript variants encoding multiple isoforms have been observed for this gene, and a pseudogene of this gene is located on the short arm of chromosome 9. [provided by RefSeq, Sep 2011] (NCBI Entrez Gene Database, 6929)

Genes, continued:
MARVELD3, MAST1, MAST4, MATN2, MAVS, MAX, MBL1P, MBP, MCC, MCF2L, MCF2L-AS1, MCHR1, MCM2, MCM5, MCRIP1, MCRS1, ME2, MED15, MED23, MED24, MED25, MED6, MEG9, MEGF8, MEI1,
MEN1, MEP1A, MET, METAP2, METRNL, METTL1, METTL16, METTL21EP, METTL26, METTL27, MEX3A, MFGE8, MFN1, MFSD12, MFSD2A, MFSD2B, MGAT5B, MGLL, MGMT, MGRN1, MIA3, MIB2, MICAL2, MICAL3, MICALL2,
MICOS10, MICOS10-NBL1, MID1, MID1IP1, MIDN, MIER2, MIF, MIG7, MINDY3, MIOX, MIR1-1, MIR1-1HG, MIR100HG, MIR10A, MIR1179, MIR1203, MIR1226, MIR1228, MIR1229, MIR1238, MIR124-1HG, MIR1244-2, MIR1250, MIR1286, MIR1301,
MIR130A, MIR133A2, MIR140, MIR142, MIR153-1, MIR182, MIR187, MIR1908, MIR190A, MIR1910, MIR194-2, MIR1976, MIR199A1, MIR199B, MIR200B, MIR200C, MIR202, MIR205, MIR206, MIR212, MIR218-2, MIR23AHG, MIR26A1, MIR26B, MIR2909,
MIR3125, MIR3131, MIR3138, MIR3142, MIR3150A, MIR3156-2, MIR3177, MIR3183, MIR3196, MIR328, MIR339, MIR33A, MIR33B, MIR345, MIR3616, MIR3619, MIR362, MIR3653, MIR3659, MIR3664, MIR3679, MIR3691, MIR375, MIR381, MIR3940,
MIR3943, MIR4252, MIR4257, MIR4265, MIR4266, MIR4269, MIR4270, MIR4284, MIR4285, MIR4287, MIR4289, MIR4294, MIR4296, MIR4297, MIR4298, MIR4301, MIR4304, MIR4306, MIR4309, MIR4318, MIR4320, MIR4420, MIR4423, MIR4434, MIR4440,
MIR4456, MIR4476, MIR4486, MIR4492, MIR4508, MIR4516, MIR4540, MIR4646, MIR4648, MIR4658, MIR4669, MIR4685, MIR4686, MIR4690, MIR4692, MIR4698, MIR4706, MIR4717, MIR4720, MIR4729, MIR4737, MIR4744, MIR4747, MIR4749, MIR4750,
MIR4754, MIR4761, MIR4775, MIR4792, MIR4793, MIR483, MIR491, MIR5006, MIR5008, MIR502, MIR503HG, MIR5089, MIR5100, MIR5191, MIR5193, MIR541, MIR548AU, MIR548H2, MIR548H3, MIR554, MIR5584, MIR5681A, MIR5687, MIR5695, MIR5698,
MIR574, MIR585, MIR618, MIR623, MIR637, MIR641, MIR642B, MIR656, MIR657, MIR661, MIR744, MIR760, MIR874, MIR9-1, MIR9-1HG, MIR921, MIR936, MIR938, MIR942, MIR943, MIR96, MIRLET7A2, MIRLET7BHG, MIRLET7G, MISFA,
MISP, MKNK1, MLIP, MLLT11, MLLT6, MLST8, MLXIP, MLXIPL, MMACHC, MMP11, MMP17, MMP21, MMP25, MMRN2, MOB2, MOCOS, MOGAT2, MOK, MON2, MORN3, MOV10L1, MPDU1, MPIG6B, MPP2, MPP4,
MPPED1, MPPED2, MPRIP, MPST, MRC2, MRGPRD, MRGPRG, MRI1, MROH1, MROH5, MROH6, MROH7, MROH8, MRPL10, MRPL2, MRPL21, MRPL27, MRPL30, MRPL40, MRPL43, MRPL45, MRPL9, MRPS17, MS4A10, MSANTD1,
MSH2, MSH5-SAPCD1, MSL1, MSLN, MSMB, MST1, MST1R, MT4, MTCH1, MTF2, MTG1, MTHFD1L, MTMR14, MTMR4, MTMR6, MTRF1L, MTSS2, MUC1, MUC17, MUC19, MUC21, MUC4, MUC5AC, MUC5B, MUCL3,
MUS81, MVB12B, MVK, MVP, MXD3, MXD4, MXRA7, MYB, MYBL2, MYBPC1, MYBPC3, MYBPH, MYH13, MYH14, MYH6, MYH7, MYH8, MYH9, MYL1, MYL10, MYL12A, MYL3, MYL4, MYL6B, MYLIP,
MYLK2, MYO10, MYO15A, MYO15B, MYO18B, MYO19, MYO1C, MYO1F, MYO1G, MYO5C, MYO7A, MYO7B, MYO9B, MYOM3, MYOZ3, MYPOP, MYRF, MYT1, MYT1L, MYZAP, MZB1, NAA10, NAA80, NAB1, NACC2,
NAMA, NANOG, NANOS1, NAPA, NAT1, NAT14, NAT9, NAV2, NAV2-AS4, NAXD, NBAS, NBEAL2, NBL1, NCAM1, NCAN, NCK2, NCKAP1L, NCKAP5, NCKAP5L, NCKIPSD, NCLN, NCMAP, NCOA4, NCS1, NDN,
NDRG4, NDUFA6-DT, NDUFA7, NDUFB5, NDUFB7, NDUFV1, NECAB2, NECAB3, NECAP1, NECTIN1, NECTIN2, NECTIN4, NEDD4L, NEDD8, NEGR1-IT1, NEIL2, NEK6, NELFB, NELL2, NEMF, NENF, NEU2, NEUROD4, NEUROG1, NF2,
NFAM1, NFASC, NFATC1, NFATC4, NFE2L1, NFIA, NFIX, NFKBIA, NGDN, NGEF, NHERF2, NHLH1, NHLRC2, NHLRC4, NHSL1-AS1, NHSL2, NHSL3, NIBAN2, NICOL1, NINL, NIPAL1, NIPAL3, NISCH, NKAIN2, NKAIN4,
NKG7, NKIRAS2, NKX2-3, NKX2-8, NKX6-1, NKX6-2, NKX6-3, NLE1, NLGN3, NLRC3, NLRC5, NLRX1, NME9, NMNAT2, NOC2L, NOD2, NOL6, NOMO3, NOP2, NOP53, NOS3, NOSTRIN, NOTCH1, NOTCH3, NOTCH4,
NOXA1, NOXO1, NPAS1, NPAS2, NPC1, NPEPL1, NPHS1, NPLOC4, NPM3, NPPC, NPTX1, NPTXR, NQO2, NR1H3, NR2F2, NR4A1, NR5A1, NR5A2, NR6A1, NRAP, NRAV, NRBP2, NRCAM, NRDE2, NRG1,
NRIP2, NRK, NRSN1, NRXN1, NSD1, NSD2, NSFL1C, NSMAF, NSMCE2, NT5C3B, NT5DC3, NTF4, NTHL1, NTM, NTNG2, NTRK1, NTRK2, NTRK3, NTRK3-AS1, NUAK2, NUB1, NUBP2, NUCB1, NUDT1, NUDT19,
NUDT22, NUDT8, NUF2, NUMA1, NUP210, NUP88, NUP98, NXPH1, NXPH4, OBSCN, ODAPH, OFD1, OGDH, OGDHL, OGFRL1, OLFM1, OLFML1, OLFML2A, OMA1, OMP, OOEP, OPHN1, OPN1LW, OPN4, OPRL1,
OPRM1, OPTN, OR1S2, OR2A5, OR2A9P, OR2AG2, OR2G2, OR4F13P, OR4X2, OR52B2, OR52J3, OR5AN1, OR5D18, OR6A2, OR6Q1, OR8B4, OR8B8, OR8U3, OR9I1, OR9Q2, ORAI3, ORC6, OS9, OSBPL5, OSBPL7,
OSER1-DT, OSM, OTOG, OTOS, OTUB2, OTUD4, OTUD7A, OTUD7B, OTULINL, OVGP1, OXER1, OXR1, OXSR1, OXT, P2RX5, P2RX6, P2RY6, P3H1, PAAF1, PACC1, PACS1, PACSIN1, PACSIN3, PADI1, PADI3,
PAK3, PAK6, PALD1, PALM, PALM2AKAP2, PAPLN, PAPOLG, PAPSS1, PAQR6, PARD3B, PARG, PARM1, PARP10, PARP16, PARP6, PARVG, PASK, PATL2, PAX2, PAX3, PAX5, PAX8, PBXIP1, PC, PCBD2,
PCBP1-AS1, PCCA-AS1, PCDH1, PCDHAC2, PCGF3, PCGF5, PCK1, PCNX2, PCNX3, PCP4, PCSK5, PCSK6, PDCD11, PDE1B, PDE2A, PDE4B, PDE4C, PDE6B, PDE6H, PDE9A, PDGFA, PDGFC, PDGFRL, PDIK1L, PDLIM3,
PDLIM5, PDP2, PDPN, PDSS2, PDX1, PDXP, PDZD2, PDZK1, PDZK1IP1, PDZRN4, PEAK3, PEAR1, PEBP4, PEMT, PEPD, PER1, PES1, PEX11G, PEX14, PEX26, PEX6, PFDN1, PFKFB3, PFKL, PFKP,
PGAM2, PGAP3, PGAP4, PGAP6, PGBDF, PGBP, PGF, PGGHG, PGLYRP1, PGLYRP2, PGM2, PGM5-AS1, PGPEP1, PHACTR1, PHACTR3, PHC2, PHF12, PHGDH, PHGR1, PHKA2, PHKB, PHKG1, PHLDA2, PHLDB1, PHLDB3,
PHLPP1, PHOSPHO2, PHOSPHO2-KLHL23, PHOX2B, PHYHIPL, PI16, PI4KA, PIANP, PIF1, PIGQ, PIGT, PIGU, PINX1, PIP5K1A, PIP5K1B, PISD, PITHD1, PITRM1, PITX3, PKD1, PKD2, PKHD1L1, PKIB, PKM, PKN1,
PKN3, PKNOX2, PKP4, PLA2G2E, PLA2G2F, PLA2G4B, PLA2G4D, PLA2G6, PLAAT4, PLAC4, PLAC9, PLCB2, PLCB3, PLCB4, PLCD1, PLCE1, PLCG1, PLCH2, PLCL1, PLD2, PLEKHA1, PLEKHA3, PLEKHA6, PLEKHA7, PLEKHB1,
PLEKHD1, PLEKHG3, PLEKHG4, PLEKHG5, PLEKHG6, PLK1, PLK2, PLK5, PLLP, PLOD1, PLOD3, PLP2, PLPP2, PLPP4, PLPPR1, PLPPR2, PLS1, PLXDC2, PLXNA1, PLXNB1, PLXNB2, PLXNB3, PLXNC1, PLXND1, PM20D2,
PMFBP1, PML, PMS2, PNCK, PNLDC1, PNMA2, PNOC, PNP, PNPLA2, POC1A, PODN, POFUT1, POFUT2, POGLUT2, POLA2, POLB, POLD1, POLD4, POLE, POLN, POLR1A, POLR2H, POLR2I, POLR2M, POLR3G,
POLR3GL, POLR3H, POM121, POMT2, POPDC2, POU2F3, POU3F3, POU6F2, POU6F2-AS1, PPAN, PPAN-P2RY11, PPARD, PPARG, PPARGC1B, PPFIA3, PPFIA4, PPFIBP2, PPIE, PPIF, PPIL2, PPIP5K1, PPIP5K2, PPM1L, PPM1N, PPP1CA,
PPP1CC, PPP1R1A, PPP1R26, PPP1R35, PPP1R36, PPP1R7, PPP2R5B, PPP2R5C, PPP2R5D, PPP3CC, PPP4R3B, PPP4R4, PPP6R1, PPP6R3, PPY, PRAMEF12, PRAP1, PRCD, PRCP, PRDM1, PRDM12, PRDM13, PRDM16, PRDM2, PRDX3,
PRDX5, PREX1, PRICKLE3, PRKAG1, PRKAG3, PRKAR1A, PRKCA, PRKCD, PRM2, PRMT2, PRMT2IP, PRMT8, PRNT, PROCA1, PROM2, PROZ, PRPF40B, PRPS1, PRPS2, PRPSAP2, PRR14, PRR15L, PRR5, PRR5-ARHGAP8, PRR5L,
PRR7-AS1, PRRC2B, PRRG1, PRRG2, PRRG3, PRSS21, PRSS36, PRSS40A, PRSS42P, PRSS50, PRSS53, PRSS56, PRSS8, PRX, PRXL2A, PSAP, PSCA, PSD, PSD2, PSD4, PSEN2, PSMA1, PSMB10, PSMB6, PSMC1,
PSMC3, PSMD11, PSMD2, PSME1, PSME3, PSMF1, PSORS1C1, PSTPIP1, PTCH1, PTGER1, PTGES2, PTGS1, PTH2R, PTK2B, PTK6, PTOV1-AS1, PTP4A3, PTPA, PTPN3, PTPN5, PTPRA, PTPRCAP, PTPRE, PTPRF, PTPRJ,
PTPRVP, PUF60, PUS3, PVALEF, PXDN, PXN, PYCR1, PYCR2, PYGM, PYY, QARS, QRICH2, QSOX1, R3HCC1, R3HDML, RAB11FIP1, RAB11FIP2, RAB11FIP3, RAB11FIP4, RAB19, RAB1B, RAB24, RAB25, RAB3IL1, RAB42,
RAB43, RAB4A, RAB5IF, RABEP2, RABGAP1L, RABGGTA, RAD21, RAD51AP2, RAD51D, RAG1, RALB, RALBP1, RALGAPA2, RALGAPB, RAMP1, RAMP2, RANBP1, RANBP17, RAP1GAP, RAPGEF1, RAPGEF3, RAPGEF4, RAPGEF5, RARA, RASA2,
RASA3, RASAL1, RASAL2, RASD1, RASGEF1C, RASIP1, RASL10B, RASSF7, RASSF8-AS1, RBAKDN, RBBP8NL, RBFADN, RBFOX1, RBFOX3, RBIS, RBKS, RBM15B, RBM23, RBM38, RBM39, RBP1, RBPJ, RCAN1, RCCD1, RCL1,
RCOR2, RDH11, RDH13, RECQL4, RECQL5, RELB, RELL2, RELT, REM1, REPIN1, REPS2, RERE, RET, RETREG1, RETREG2, RETREG3, REXO1, REXO2, RFC5, RFLNA, RFTN1, RFWD3, RFX1, RFX2, RFX4,
RFX7, RGL1, RGL3, RGL4, RGN, RGS10, RGS11, RGS12, RGS19, RGS2, RGS3, RGS9, RHBDF1, RHBDF2, RHBDL1, RHBDL2, RHBDL3, RHBG, RHOBTB2, RHOC, RHOD, RHOH, RHOT1, RHOT2, RHOXF2B,
RIBC1, RIIAD1, RIMKLA, RIN3, RIPK2, RIPOR1, RIPOR3, RLN3, RMC1, RMDN3, RMI2, RMND5A, RMND5B, RNASE8, RNASEH2A, RNF111, RNF121, RNF150, RNF157, RNF157-AS1, RNF166, RNF17, RNF186, RNF20, RNF215,
RNF220, RNF222, RNF24, RNF31, RNF32-DT, RNF5, RNFT2, RNPEPL1, RNU6-53P, ROGDI, ROR1, ROR2, RORB, RP2, RPAIN, RPE, RPGRIP1, RPH3AL, RPIA, RPL15, RPL18, RPL19, RPL23A, RPL39, RPLP0P2,
RPP38-DT, RPS26, RPS3A, RPS6, RPS6KA1, RPS6KA4, RPS6KB1, RPS6KL1, RPUSD1, RPUSD3, RRBP1, RRP12, RSAD1, RSPH10B2, RTEL1-TNFRSF6B, RTL1, RTL5, RTN1, RTN3, RTP1, RUBCN, RUFY1, RUFY4, RUNDC3A, RUNX1,
RUNX1T1, RUNX3, RXFP4, RXRA, RYR1, RYR3, S100A13, S100A14, S100A4, S100A9, S1PR2, SACK1C, SACK1D, SACK1H, SACM1L, SAFB2, SAG, SAMD11, SAMD12-AS1, SAMD5, SARM1, SARS2, SART1, SART3, SAT1,
SBF1, SBK1, SBNO2, SCAI, SCAMP2, SCAMP3, SCAMP5, SCAND1, SCAP, SCARNA11, SCARNA20, SCARNA22, SCFD2, SCGB1D1, SCGB1D2, SCGB3A2, SCIN, SCML1, SCML4, SCN11A, SCN5A, SCN8A, SCNN1D, SCNN1G, SCO1,
SCO2, SCOC, SCTR, SCUBE1, SCUBE3, SCYL1, SDC1, SDCBP2, SDF4, SDHA, SDHAF1, SDHAF2, SDHAP1, SDK1, SDR42E1, SEBOX, SEC11C, SEC14L1, SEC14L3, SEC14L5, SEC16A, SEC16B, SEC23IP, SECISBP2, SEL1L2,
SEL1L3, SELENOH, SELENOM, SELENOO, SELENOT, SEMA3B, SEMA3F, SEMA4A, SEMA4B, SEMA4C, SEMA4G, SEMA5B, SENP1, SENP3, SEPT5-GP1BB, SEPTIN3, SEPTIN4, SEPTIN7, SEPTIN8, SEPTIN9, SERF2, SERINC2, SERINC5, SERPINA11, SERPINA12,
SERPINA3, SERPINB10, SERPINB2, SERPINB7, SERPIND1, SERPINF1, SERPINF2, SERTAD1, SERTAD2, SERTM1, SERTM2, SETD9, SEZ6, SF1, SF3A2, SFN, SFRP5, SFT2D2, SFTA3, SFTPA1, SFTPC, SFXN3, SFXN5, SGCA, SGCD,
SGIP1, SGK2, SGK3, SGMS1, SGPP2, SGSM2, SGSM3, SH2B3, SH2D2A, SH2D3C, SH2D4B, SH2D6, SH3BGRL2, SH3BP1, SH3BP2, SH3BP4, SH3GL2, SH3GL3, SH3GLB2, SH3PXD2B, SH3RF1, SH3RF2, SH3TC2, SHANK1, SHANK3,
SHARPIN, SHC1, SHISA6, SHISA9, SHISAL1, SHISAL2B, SHMT1, SHOC2, SHOX2, SHROOM2, SHROOM3, SHTN1, SIGLEC16, SIGLEC17P, SIGLEC5, SIM1, SIM2, SIN3A, SIPA1, SIRAL1, SIRAL2, SIRT2, SIRT7, SIX5, SKOR2,
SLAMF1, SLAMF6, SLAMF8, SLC10A4, SLC11A2, SLC12A4, SLC12A5, SLC12A9, SLC13A2, SLC13A5, SLC14A2, SLC15A3, SLC16A10, SLC16A3, SLC16A5, SLC16A8, SLC17A9, SLC18A2, SLC19A1, SLC19A2, SLC19A4P, SLC1A2, SLC1A4, SLC22A11, SLC22A14,
SLC22A16, SLC22A23, SLC22A31, SLC24A4, SLC25A11, SLC25A22, SLC25A28, SLC25A34, SLC25A39, SLC25A4, SLC25A42, SLC25A47, SLC27A1, SLC28A2, SLC29A2, SLC2A1-DT, SLC2A11, SLC2A4, SLC2A5, SLC2A6, SLC2A8, SLC31A2, SLC33A2, SLC34A1, SLC35A2,
SLC35B1, SLC35D3, SLC35F2, SLC35F3, SLC35F5, SLC37A2, SLC38A10, SLC38A3, SLC38A4, SLC38A8, SLC39A13, SLC39A5, SLC3A1, SLC41A3, SLC43A3, SLC44A2, SLC44A3, SLC44A5, SLC45A1, SLC45A4, SLC46A1, SLC4A2, SLC4A3, SLC5A1, SLC5A3,
SLC5A5, SLC60A1, SLC66A1, SLC67A1, SLC68A1, SLC6A11, SLC6A2, SLC6A6, SLC6A8, SLC6A9, SLC71A1, SLC75A1, SLC7A1, SLC7A10, SLC7A4, SLC9A8, SLCO2A1, SLCO2B1, SLCO3A1, SLCO4A1, SLIRP-OT1, SLIT2, SLIT3, SLITRK2, SLURP1,
SLX4, SMAD2, SMAD3, SMAP2, SMARCA1, SMARCA2, SMARCA4, SMARCB1, SMARCD3, SMC2, SMIM1, SMIM13, SMIM17, SMIM21, SMIM5, SMOC1, SMOC2, SMOX, SMPDL3B, SMTN, SMTNL1, SMUG1, SMYD1, SNAI3, SNAP29,
SNAPC2, SNCAIP, SNCB, SNED1, SNHG7, SNN, SNORA11B, SNORA11D, SNORA24, SNORA30, SNORA31, SNORA49, SNORA51, SNORA52, SNORA62, SNORA64, SNORA68, SNORA70, SNORA71D, SNORA78, SNORA84, SNORD10, SNORD112, SNORD23, SNORD24,
SNORD35A, SNORD41, SNORD45B, SNORD56, SNORD58A, SNORD59A, SNORD62A, SNORD66, SNORD68, SNORD77, SNORD95, SNORD96A, SNPH, SNRNP200, SNRNP25, SNRPA1, SNRPB, SNRPN, SNTG1, SNX14, SNX17, SNX19, SNX29, SNX29P2, SOCS1,
SOCS2-AS1, SOFU1, SORBS2, SORBS3, SORCS1, SOX10, SOX12, SOX13, SOX14, SOX17, SOX8, SP140L, SPAG16, SPAG4, SPAG6, SPAG8, SPATA13, SPATA20, SPATA24, SPATA31E1, SPATA32, SPATA6L, SPATA8, SPATC1L, SPATS1,
SPCS2, SPDYC, SPECC1, SPEG, SPG7, SPHAR, SPHK2, SPIN1, SPINK1, SPINK14, SPINK4, SPINT1, SPINT2, SPIRE2, SPMAP1, SPMIP5, SPNS2, SPNS3, SPOCD1, SPOCK2, SPOPL, SPR, SPRED3, SPRN, SPRYD4,
SPTAN1, SPTB, SPTBN4, SRC, SRCIN1, SRD5A3, SRD5A3-AS1, SRGAP1, SRMS, SRP54, SRPK2, SRPK3, SRRM3, SRRM4, SS18L1, SSBP3, SSC5D, SSH1, SSMEM1, SSPOP, SSR4, SSTR2, SSTR3, SSTR4, ST14,
ST3GAL1, ST3GAL4, ST6GALNAC2, ST6GALNAC5, ST8SIA3, ST8SIA5, STAB1, STAC2, STAC3, STAG3, STAG3L3, STARD10, STARD3, STARD5, STAT1, STAT3, STAT4, STAT5A, STBD1, STEAP3, STIP1, STK17A, STK25, STK32C, STK38L,
STK40, STMN4, STMND1, STOML1, STOML2, STOX1, STPG1, STRA13, STRBP, STRN4, STT3A, STUB1, STUM, STX1A, STX3, STX5, STX8, STXBP2, STXBP5-AS1, STYXL2, SUDS3, SUGP1, SUGT1P4-STRA6LP-CCDC180, SULT4A1, SUMO3,
SUPT20H, SUPT5H, SUSD2, SUSD3, SV2B, SVEP1, SVIL, SWINGN, SYCE1, SYCE1L, SYCP1, SYK, SYMPK, SYN1, SYN2, SYN3, SYNDIG1, SYNE1, SYNE2, SYNGR1, SYNGR3, SYNJ2, SYNJ2-IT1, SYNPO, SYNRG,
SYT7, SYT8, SYTL4, TAB1, TAC4, TACC1, TACC2, TADA1, TADA2B, TAF1C, TAF3, TAFA5, TAGLN, TALDO1, TAMALIN, TANGO2, TAOK2, TARS2, TAS1R2, TAS1R3, TAS2R5, TAS2R60, TASP1, TATDN2, TBATA,
TBC1D1, TBC1D10A, TBC1D14, TBC1D16, TBC1D22A, TBC1D24, TBC1D5, TBC1D8, TBC1D9B, TBKBP1, TBL3, TBX1, TBX19, TBX22, TBX6, TCEA2, TCEA3, TCEAL7, TCERG1L, TCF20, TCF7, TCF7L2, TCIRG1, TCN1, TCP10L3,
TCP11, TCP11L1, TDH, TDRD12, TDRD3, TEAD2, TEAD4, TECPR1, TECR, TECTA, TEF, TEK, TEKT2, TENM2, TERT, TESC, TEX26-AS1, TEX261, TEX28, TEX9, TF, TFAP2C, TFAP2E, TFEB, TFF3,
TGM1, TGM2, TGM3, TGM7, TGOLN2, TH, THADA, THAP6, THBS3, THNSL2, THOC5, THOC6, THOP1, THRB-AS1, THRSP, THTPA, THYN1, TIE1, TIGAR, TIGD3, TIGD5, TIGIT, TIMD4, TIMM21, TIMM29,
TIMM44, TINAG, TIPE1, TIPE3, TJAP1, TJP2, TJP3, TK1, TKT, TLCD4-RWDD3, TLDC2, TLE2, TLE4, TLR2, TLR9, TLX3, TM4SF20, TM4SF4, TM7SF2, TM9SF1, TMBIM6, TMC2, TMC3, TMC6, TMC8,
TMCC2, TMCO4, TMCO6, TMED2, TMED9, TMEFF2, TMEM106C, TMEM107, TMEM11, TMEM115, TMEM120A, TMEM129, TMEM132A, TMEM135, TMEM141, TMEM143, TMEM145, TMEM160, TMEM169, TMEM170B, TMEM171, TMEM178A, TMEM178B, TMEM182, TMEM184B,
TMEM184C, TMEM185A, TMEM187, TMEM190, TMEM191C, TMEM201, TMEM214, TMEM216, TMEM239, TMEM242, TMEM25, TMEM44, TMEM59L, TMEM62, TMEM63A, TMEM63B, TMEM69, TMEM71, TMEM74, TMEM79, TMEM80, TMEM86A, TMEM89, TMEM9, TMEM92,
TMEM94, TMIE, TMOD1, TMPRSS13, TMPRSS3, TMPRSS4, TMPRSS6, TMSB4X, TMTC4, TNFAIP1, TNFRSF11A, TNFRSF19, TNFRSF1A, TNFRSF1B, TNFRSF4, TNFSF12, TNFSF12-TNFSF13, TNIK, TNN, TNNC1, TNNI1, TNNI2, TNNT2, TNRC18, TNS1,
TNS2, TNS3, TOB2, TOE1, TOGARAM2, TOM1L1, TOMM22, TOP1P2, TOP3B, TOP6BL, TOR1A, TOR2A, TOX2, TP53I13, TP53I3, TP53TG5, TP63, TP73, TPBGL, TPCN1, TPCN2, TPD52L1, TPGS1, TPGS2, TPI1P3,
TPM1, TPM2, TPRA1, TPSAB1, TPSB2, TPSD1, TPST1, TPT1-AS1, TRAC, TRADD, TRAF3IP2, TRAF3IP3, TRAF5, TRAIP, TRAK1, TRAM2, TRAPPC12, TRAPPC3, TRAPPC9, TRARG1, TRDN, TREH, TREM1, TREML2, TREX2,
TRIM2, TRIM22, TRIM28, TRIM3, TRIM35, TRIM36, TRIM40, TRIM41, TRIM46, TRIM52, TRIM56, TRIM66, TRIM67, TRIM9, TRIML2, TRIO, TRIOBP, TRMT1, TRMT11, TRMT112, TRMT2A, TRNP1, TRO, TRPM2, TRPM5,
TRPT1, TSC2, TSC22D4, TSG101, TSHZ1, TSHZ2, TSKU, TSNARE1, TSNAXIP1, TSPAN6, TSPO2, TSPYL3, TSR3, TSSC4, TST, TTBK1, TTC16, TTC19, TTC21B, TTC22, TTC34, TTC39A, TTC39C, TTC41P, TTC7A,
TTC8, TTC9, TTC9B, TTLL1, TTLL10, TTLL4, TTLL5, TTN, TTYH2, TTYH3, TUB, TUBA3E, TUBA4B, TUBA8, TUBB2A, TUBB3, TUBGCP3, TUBGCP6, TUFT1, TUSC2, TWIST2, TXK, TXLNA, TXLNG, TXNRD2,
U2AF1L4, UBA1, UBA52, UBAC1, UBALD1, UBAP1L, UBAP2, UBC, UBE2B, UBE2D2, UBE2H, UBE2J2, UBE2O, UBE2Q2, UBE4A, UBL4A, UBLCP1, UBOX5-AS1, UBTD1, UBXN1, UBXN10, UBXN2A, UBXN4, UCHL1, UCHL3,
UCMA, UCP2, UFD1, UFM1, ULK3, UMODL1, UNC13D, UNC45A, UNC45B, UNC5A, UNC5C, UNC5CL, UNC80, UPB1, UPK1B, UPK3A, UPRT, UQCRC1, UROC1, USF2, USH1C, USHBP1, USP1, USP3, USP35,
USP36, USP4, USP40, UTP14C, UTP18, UTS2R, UVRAG, UXS1, VAC14, VAMP8, VARS1, VASN, VAV1, VAV2, VDAC3, VEGFB, VGLL4, VIL1, VILL, VIRMA, VIS1, VMA12, VPREB3, VPS11, VPS13A,
VPS13B, VPS16, VPS18, VPS25, VPS28, VPS33A, VPS37A, VPS37C, VPS50, VPS51, VPS52, VPS9D1, VRK3, VSIG8, VSTM2B, VWA1, VWA2, VWA3A, VWA3B, VWA5B1, VWA5B2, VWA7, VWA8, VWF, WBP1L,
WBP2, WBP2NL, WDFY4, WDR1, WDR13, WDR31, WDR38, WDR45, WDR48, WDR72, WDR73, WDR74, WDR76, WDR86, WDR90, WDR97, WDTC1, WEE2, WFDC10B, WFDC5, WFDC8, WFIKKN1, WIPF2, WIPF3, WIPI1,
WIPI2, WLS, WNK2, WNK4, WNT10A, WNT11, WNT3A, WNT4, WNT5B, WNT9A, WRAP53, WSCD1, WWC1, WWC2, WWC3, WWP2, XAB2, XCL1, XDH, XIRP1, XIRP2, XKR4, XKR6, XPC, XPO6,
XRCC4, XRCC5, XXYLT1, YBX2, YIPF2, YPEL3, ZACN, ZAP70, ZBTB17, ZBTB2, ZBTB21, ZBTB38, ZBTB44, ZBTB47, ZBTB7B, ZBTB9, ZC2HC1B, ZC3H10, ZC3H12A, ZC3H18, ZC3H3, ZC3H7B, ZC4H2, ZCCHC14, ZCCHC7,
ZDHHC14, ZDHHC15, ZDHHC19, ZDHHC5, ZDHHC6, ZDHHC8, ZFAND4, ZFAND5, ZFAND6, ZFAT, ZFHX2, ZFHX3, ZFP3, ZFP69, ZFP90, ZFP91, ZFP91-CNTF, ZFPL1, ZFR, ZFTRAF1, ZFX, ZFYVE21, ZFYVE26, ZFYVE28, ZFYVE9,
ZG16B, ZIC3, ZIK1, ZKSCAN7, ZMIZ1, ZMIZ2, ZMPSTE24, ZMYM4, ZMYND10, ZNF185, ZNF189, ZNF202, ZNF205, ZNF250, ZNF263, ZNF292, ZNF296, ZNF335, ZNF33A, ZNF358, ZNF366, ZNF382, ZNF385D, ZNF407, ZNF407-AS1,
ZNF420, ZNF446, ZNF483, ZNF488, ZNF496, ZNF503-AS2, ZNF526, ZNF527, ZNF530, ZNF532, ZNF540, ZNF568, ZNF575, ZNF582-DT, ZNF598, ZNF618, ZNF621, ZNF641, ZNF653, ZNF660, ZNF692, ZNF70, ZNF746, ZNF747, ZNF800,
ZNF821, ZNF827, ZNF839, ZNF853, ZNF879, ZNHIT3, ZP3, ZPLD1, ZRANB2-AS1, ZSCAN29, ZWINT, ZYX, ZZEF1
